PCBP2-OT1
Homo sapiens, Enrichr library lncHUB lncRNA Co-Expression

Set type: genes whose expression correlates most with the named gene across public RNA-seq samples
Resource: https://amp.pharm.mssm.edu/lnchub/

Genes (100):
- AAAS (aladin WD repeat nucleoporin)
- ABHD16B (abhydrolase domain containing 16B)
- AHCY (adenosylhomocysteinase)
- AP5S1 (adaptor related protein complex 5 subunit sigma 1)
- ATG101 (autophagy related 101)
- ATP5F1B (ATP synthase F1 subunit beta)
- BCKDHA (branched chain keto acid dehydrogenase E1 subunit alpha)
- BTBD2 (BTB domain containing 2)
- CCDC27 (coiled-coil domain containing 27)
- CCDC71 (coiled-coil domain containing 71)
- CHCHD3 (coiled-coil-helix-coiled-coil-helix domain containing 3)
- CNNM3 (cyclin and CBS domain divalent metal cation transport mediator 3)
- CPLANE2 (ciliogenesis and planar polarity effector complex subunit 2)
- CS (citrate synthase)
- DDX54 (DEAD-box helicase 54)
- DHX30 (DExH-box helicase 30)
- DHX37 (DEAH-box helicase 37)
- DMAC2 (distal membrane arm assembly component 2)
- DNAJC14 (DnaJ heat shock protein family (Hsp40) member C14)
- EEF2 (eukaryotic translation elongation factor 2)
- EIF3F (eukaryotic translation initiation factor 3 subunit F)
- EIF3L (eukaryotic translation initiation factor 3 subunit L)
- EIF4B (eukaryotic translation initiation factor 4B)
- FBXL14 (F-box and leucine rich repeat protein 14)
- FBXW8 (F-box and WD repeat domain containing 8)
- FGFRL1 (fibroblast growth factor receptor like 1)
- GAPDH (glyceraldehyde-3-phosphate dehydrogenase)
- HACL2 (2-hydroxyacyl-CoA lyase 2)
- HNRNPA1L3 (heterogeneous nuclear ribonucleoprotein A1 like 3)
- IPO4 (importin 4)
- KANSL2 (KAT8 regulatory NSL complex subunit 2)
- KLHL26 (kelch like family member 26)
- LDB1 (LIM domain binding 1)
- LETMD1 (LETM1 domain containing 1)
- MAP2K5 (mitogen-activated protein kinase kinase 5)
- MCRS1 (microspherule protein 1)
- MFSD11 (major facilitator superfamily domain containing 11)
- MLST8 (MTOR associated protein MLST8)
- MROH8 (maestro heat like repeat family member 8)
- MRPS2 (mitochondrial ribosomal protein S2)
- MYG1 (MYG1 exonuclease)
- NLE1 (notchless homolog 1)
- NOA1 (nitric oxide associated 1)
- NOB1 (NIN1 (RPN12) binding protein 1 homolog)
- PARS2 (prolyl-tRNA synthetase 2, mitochondrial)
- PCBP2 (poly(rC) binding protein 2)
- PFKL (phosphofructokinase, liver type)
- PHB2 (prohibitin 2)
- POTEJ (POTE ankyrin domain family member J)
- PPIAL4C (peptidylprolyl isomerase A like 4C)
- PPIAL4G (peptidylprolyl isomerase A like 4G)
- PRKAG1 (protein kinase AMP-activated non-catalytic subunit gamma 1)
- PRMT1 (protein arginine methyltransferase 1)
- PRMT5 (protein arginine methyltransferase 5)
- PSKH1 (protein serine kinase H1)
- RACK1 (receptor for activated C kinase 1)
- RFX1 (regulatory factor X1)
- RITA1 (RBPJ interacting and tubulin associated 1)
- RNF26 (ring finger protein 26)
- RPAP1 (RNA polymerase II associated protein 1)
- RPL10A (ribosomal protein L10a)
- RPL17 (ribosomal protein L17)
- RPL18A (ribosomal protein L18a)
- RPL3 (ribosomal protein L3)
- RPL41 (ribosomal protein L41)
- RPLP0 (ribosomal protein lateral stalk subunit P0)
- RPS10-NUDT3 (RPS10-NUDT3 readthrough)
- RPS2 (ribosomal protein S2)
- RPS26 (ribosomal protein S26)
- RPS5 (ribosomal protein S5)
- SART3 (spliceosome associated factor 3, U4/U6 recycling protein)
- SF3A1 (splicing factor 3a subunit 1)
- SHMT2 (serine hydroxymethyltransferase 2)
- SLC25A3 (solute carrier family 25 member 3)
- SLC25A6 (solute carrier family 25 member 6)
- SMARCD1 (SWI/SNF related BAF chromatin remodeling complex subunit D1)
- SP2 (Sp2 transcription factor)
- SPATA21 (spermatogenesis associated 21)
- SRSF9 (serine and arginine rich splicing factor 9)
- TARBP2 (TARBP2 subunit of RISC loading complex)
- TAS2R14 (taste 2 receptor member 14)
- TEX22 (testis expressed 22)
- THG1L (tRNA-histidine guanylyltransferase 1 like)
- TMEM18 (transmembrane protein 18)
- TSSK6 (testis specific serine kinase 6)
- TWNK (twinkle mtDNA helicase)
- UNC119B (unc-119 lipid binding chaperone B)
- USP19 (ubiquitin specific peptidase 19)
- VPS51 (VPS51 subunit of GARP complex)
- WDR24 (WD repeat domain 24)
- ZBTB12 (zinc finger and BTB domain containing 12)
- ZBTB45 (zinc finger and BTB domain containing 45)
- ZC3H10 (zinc finger CCCH-type containing 10)
- ZFP64 (ZFP64 zinc finger protein)
- ZMYM3 (zinc finger MYM-type containing 3)
- ZNF324B (zinc finger protein 324B)
- ZNF574 (zinc finger protein 574)
- ZNF628 (zinc finger protein 628)
- ZNF740 (zinc finger protein 740)
- ZNF777 (zinc finger protein 777)
